Organism: Homo sapiens
Source: ChEA3, ARCHS4 co-expression library
Content: the 300 genes whose expression follows the factor's most closely across public RNA-seq samples

Co-expressed genes (300):
HMGB1P23, ACTG1P22, HSPA8P4, RPL7AP25, ZNF658, GNL3LP1, XYLT1, CLCN6, APC, TRO, TTC3, DNAJC18, GTF2IP7, ZNF292, SZRD1, ZNF829, MAGED4, TUBA1A, U2AF2, FXYD6, NOVA1, IP6K2, ADAT1, PAAF1, TLN1,
ZBTB8B, PATE4, HNRNPUL1, WDR1, ACTR2, MTPN, ATAT1, WSB1, ZNF382, FOXG1, GRM7, MAGED4B, FAM234B, MSN, ZKSCAN1, FAM120A, HNRNPL, NACC1, IZUMO2, RAD23B, CDH10, GNB1, FZD3, MYH9, YBX1,
CPT1C, CBX5, ACTG1P9, FBXO44, IFT38, HDGF, LRRC59, ZNF286B, SCD5, RAB35, ISY1-RAB43, RAB5C, ARF3, LINC02210, PPP6R1, PHIP, SLC30A2, ELF4, UPF1, SNTG1, PRPF19, OR7D2, ZNF891, ZNF713, MRPS17P1,
ZNF675, EIF4G1, SSBP2, CHMP4B, ZDHHC15, HNRNPUL2-BSCL2, CCDC30, GATAD2A, APH1A, ANKRD36, TMC7, GTF2IRD2, OAZ1, EIF5A, FER1L5, CCDC200, RPL23AP29, PGBD4, PXYLP1, TPM3, FEZ1, CAPNS1, PMS2P2, NREP, MSH5,
TCF23, ARHGDIA, CFAP221, ZNF793, ICA1L, PHACTR4, EFCAB6, CATIP, ACVR2A, TYW5, LASP1, PFN1, ZNF19, HSD11B1L, SNTB2, ANXA11, HAP1, CCDC90B, TIAM2, PCDHGA8, CRYZL1, INSL6, GLB1L3, BMS1P2, NBEA,
CEP89, METTL6, GANAB, SLC44A5, KCNV1, CNEP1R1, ZNF605, ZDHHC5, CRMP1, MACROD2, ZNF626, TRPC4, MAGED1, CYP46A1, CCDC150, RPL7L1P9, FAM221A, TPM4, CDR1, KBTBD6, RDH13, FOXL2NB, AKAP9, SF3A1, MPPED2,
GDAP1, TRAF7, ZNF850, RSPRY1, RUFY2, ZNF774, NLGN1, MTA2, GAREM2, IRAK1, RNFT2, SERBP1, CHRM5, ZSCAN30, DISP2, MAP1B, NUP42, PRRC2A, GSTA4, ANP32A, CARM1, GNAI2, UBE2Q1, IQGAP1, NFIA,
NAV1, SP1, ZNF486, JAKMIP2, MKRN3, DSCAML1, MAPKAPK2, PPIEL, TMEM105, RAPGEF1, FRG1HP, LMNB1, ZNF785, ZNF826P, LRRD1, ACTN4, TAS2R4, ZNF674, LAMP1, GRK6, MCL1, ST8SIA2, WDR17, ZNF557, BAZ2B,
TUBB2A, ZNF250, BLTP2, PBX2, ZNF844, IPO5P1, MAGI2, STMND1, PDS5B, PKD1L2, HECW1, PSTK, TBC1D24, CEACAM19, MBD5, LRP10, GPR137C, TATDN2, GTF2IRD2B, FBXO21, ZFP14, FAM227A, RPS4XP23, PACSIN2, ZNF442,
MORN4, PCBD2, OTUD6A, TP53BP1, FLNA, ZNF480, PLA2G4C, ZC2HC1A, TMC2, LRRC49, EEF2, IQCF3, SPRED3, TCHP, PPP3R1, ATCAY, IZUMO1, TERB1, RILPL1, DELEC1, EPPIN, PPP5D1P, CANT1, CLPTM1L, FAAP24,
NOS1, DPY19L2, BEX2, GALR1, PICALM, TAGLN2, GSR, SLC27A1, TGFB1, SPDYE1, SOX6, ZNF329, APBA2, PLEKHD1, KLHL7, RASSF3, DRAXIN, CCDC148, NPFFR1, SYT17, HDAC1, RGS17, HCAR1, HYKK, PPATP1,
CHRNB4, NXNL2, DIAPH1, GLYR1, ZNF432, FBXL2, SDF4, SRGAP1, IPO7, SEPTIN9, ZNF419, KLF16, UGGT2, TSPYL1, CIART, ZNF429, NMNAT1, PCDHA10, BMS1P1, PRR19, HNRNPAB, SLC6A6, MINK1, SPDYE11, RAD52

Transcription factor: ZNF133 (zinc finger protein 133)
